Organism: Homo sapiens
Source: Biocyc, Enrichment Map gene sets

Genes (1):
- ABAT (4-aminobutyrate aminotransferase)

Pathway: β-alanine degradation
Identifier: BETA-ALA-DEGRADATION-I-PWY
